# Arid3a (AT-rich interaction domain 3A)

Organism: Mus musculus
Source: TransmiR v3, ChIP-seq

Level 1: binding at a predicted promoter (12):
mmu-mir-24-1, mmu-mir-3473d, mmu-mir-27b, mmu-mir-6236, mmu-mir-7b, mmu-mir-7665, mmu-mir-101c, mmu-mir-615, mmu-mir-23b, mmu-mir-7023, mmu-mir-1932, mmu-mir-688

Level 2: binding at a promoter supported by high-throughput data (2):
mmu-mir-7674, mmu-mir-6905
